mesenchymal
Homo sapiens, Harmonizome dataset GeneRIF Biological Term Annotations

Set type: biological term
Association: gene-biological term associations from literature-supported statements describing functions of genes
Measurement: association by literature curation

Genes (683):
ABCB1, ACAN, ACKR3, ACRBP, ACTA2, ACVR1, ACVRL1, ADAM12, ADAM28, ADAM33, ADIPOR1, ADIPOR2, ADORA1, ADORA2A, ADORA2B, ADRB2, AFP, AGT, AIMP1, AKT1, ALG2, ALK, ALPL, AMELX, ANGPT1,
ANGPTL1, ANGPTL4, ANKRD13A, ANO1, ANPEP, ANXA2, APC, APOE, APP, AQP5, AR, AREG, ARHGAP1, ARHGEF7, ASNS, ATF2, ATM, ATP7B, AURKA, AURKB, AXIN1, AXL, BAX, BCAS2, BCL2,
BCL2L1, BCL6, BDNF, BGLAP, BHLHE40, BIRC2, BIRC5, BMI1, BMP2, BMP3, BMP4, BMP5, BMP6, BMP7, BMPR2, BSG, BST1, BTC, BUB1B, C1QC, C3, C5, CA2, CA9, CADM1,
CASP3, CAV1, CBFB, CBLB, CBR1, CCL2, CCL20, CCL25, CCL5, CCN1, CCN2, CCN4, CCN5, CCND1, CCND2, CCNE1, CCR2, CCR6, CD14, CD200, CD200R1, CD24, CD274, CD34, CD44,
CD59, CD69, CD9, CDC42, CDH1, CDH11, CDH2, CDH4, CDH5, CDK1, CDK4, CDKN1A, CDKN1B, CDKN1C, CDKN2A, CDKN2B, CDKN2D, CDX1, CDX4, CEBPB, CEMIP, CFH, CGA, CHD9, CHI3L1,
CHRD, CHRNA7, CLIC1, CMAHP, CMTM8, CNR2, COL10A1, COL1A1, COL1A2, COL2A1, COL3A1, CSK, CSPG4, CTAG1B, CTBP1, CTLA4, CTNNAL1, CTNNB1, CTNNBIP1, CTNND1, CUX1, CXADR, CXCL10, CXCL11, CXCL12,
CXCL13, CXCL3, CXCL5, CXCL6, CXCL8, CXCR1, CXCR2, CXCR4, DCN, DDIT3, DDX5, DIABLO, DICER1, DKK1, DLK1, DLX4, DMP1, DNAJB6, DNMT1, DOCK10, DROSHA, EBAG9, EDN1, EEF1A2, EFNB2,
EGF, EGFR, EGR1, EGR2, ELANE, ELN, ENG, ENTPD1, EPAS1, EPHA5, EPHB2, EPO, ERBB2, ERG, ERGIC3, ESR1, ESR2, ESRRA, ESRRB, EWSR1, EXOC7, EZH2, F2R, FAP, FBLN5,
FGD1, FGF1, FGF10, FGF2, FGF21, FGF23, FGF9, FGFR1, FGFR2, FGFR3, FLI1, FLT1, FLT3, FMOD, FMR1, FN1, FOSL1, FOXA2, FOXF1, FOXM1, FOXO3, FOXP3, FPR1, FREM2, FSHR,
FST, FUS, FUT4, FZD9, GAS7, GATA4, GDF2, GDF6, GDF7, GDNF, GH1, GJA1, GJA5, GNAS, GNL3, GPC1, GPC3, GPM6B, GREM1, GSK3A, GSK3B, GSTM2, H19, HAS1, HAS2,
HBEGF, HDAC1, HDAC2, HDAC6, HES1, HEY1, HGF, HIF1A, HK2, HLA-G, HMGA2, HMOX1, HNF4A, HNRNPD, HOTAIR, HOXC10, HRAS, HSP90AA1, HSPA5, ICAM1, ID1, IDH1, IDH2, IDO1, IFITM1,
IFNB1, IFNG, IGF1, IGF2, IGF2BP3, IGFBP5, IGFBP7, IGHG1, IHH, IKBKB, IL10, IL12B, IL17A, IL18, IL1B, IL4, IL5, IL6, IL6R, IL6ST, ILK, ING5, INHBA, INS, IQSEC1,
IRAK1, IRAK2, IRF2BP2, ISL1, ITGA1, ITGA11, ITGA2, ITGA5, ITGA6, ITGAL, ITGAV, ITGAX, ITGB1, ITGB2, ITGB3, ITM2A, JAG1, JAK2, JUN, KCNQ1OT1, KDM4B, KDM6B, KDR, KIT, KITLG,
KL, KLF11, KLF4, KLF8, KLK1, KLRK1, KRAS, L1CAM, LAMA1, LAMA3, LAMB3, LAMC2, LAMP1, LCN2, LEF1, LEP, LGALS1, LGALS3, LGALS9, LHFPL6, LHX8, LIF, LIMK1, LMNA, LOX,
LOXL2, LPAR4, LPAR5, LRP6, LTBP3, MAFA, MALAT1, MAP2K1, MAP3K7, MAP3K8, MAPK1, MAPK14, MAPK3, MAPK8, MAPK9, MCAM, MEN1, MET, MFGE8, MIF, MIR1-1, MIR1228, MIR125A, MIR133A1, MIR134,
MIR138-1, MIR140, MIR141, MIR142, MIR146A, MIR146B, MIR148A, MIR155, MIR15A, MIR16-1, MIR182, MIR18B, MIR193A, MIR194-1, MIR196A1, MIR200A, MIR200B, MIR200C, MIR203A, MIR204, MIR205, MIR208A, MIR20A, MIR20B, MIR21,
MIR210, MIR218-1, MIR22, MIR221, MIR222, MIR29A, MIR300, MIR302A, MIR30A, MIR31, MIR34A, MIR373, MIR429, MIR486-1, MIR486-2, MIR489, MIR490, MIR491, MIR495, MIR574, MIRLET7F1, MKI67, MKX, MMP1, MMP13,
MMP14, MMP2, MMP8, MMP9, MRTFA, MSH2, MSI1, MSX2, MTA1, MTA3, MTDH, MTOR, MUC1, MYC, MYD88, MYF5, NANOG, NCALD, NCAM1, NCOA2, NCOA3, NCSTN, NDRG1, NEO1, NES,
NEUROD1, NEWENTRY, NF1, NFKB1, NGFR, NKX2-5, NLRP3, NOG, NOS1, NOS2, NOS3, NOTCH1, NOTCH2, NOX1, NPPC, NR1H3, NR3C1, NR4A1, NR4A2, NR5A1, NR5A2, NSD1, NT5E, NTF3, NTN1,
NTN4, NTRK3, NUP98, OCLN, OSM, OSR1, P2RY11, PAK1, PAWR, PAX5, PBLD, PCMT1, PDCD1, PDGFA, PDGFB, PDGFD, PDGFRA, PDGFRB, PDLIM7, PDX1, PEG3, PGF, PIK3CA, PIK3CG, PIP5K1C,
PITX2, PKP3, PLAUR, POSTN, POU5F1, PPARD, PPARG, PPBP, PRKACA, PRKCA, PRKCD, PRKCQ, PROM1, PTGES, PTGS2, PTH, PTHLH, PTK2, PTK7, PTN, PTP4A3, PTPRQ, RAF1, RALA, RAPGEF3,
RARA, RARB, RB1, RBFOX2, RBL2, RBP4, RELA, RELB, REPIN1, REST, REXO1, RGS3, RHOA, RNF111, ROCK1, RPL13A, RSPO1, RUNX2, RUNX3, S100A4, S100A8, S100A9, S1PR1, S1PR2, SALL4,
SATB1, SATB2, SBDS, SCN5A, SCRG1, SCRIB, SDC1, SDC2, SELP, SEMA3A, SERPINB9, SERPINE1, SFRP1, SFRP4, SHC1, SHH, SIRT1, SLC39A6, SLC5A5, SMAD2, SMAD3, SMAD4, SMTN, SNAI1, SNAI2,
SNRPN, SNW1, SOD2, SOD3, SOX1, SOX11, SOX2, SOX4, SOX8, SOX9, SP1, SP7, SPARC, SPP1, SPRY1, SPRY2, SRF, SSTR2, STAT3, STEAP1, STEAP2, STOML3, STRAP, STX2, SUPT6H,
SYT13, TAB1, TAC1, TAL1, TBX3, TCF3, TCOF1, TERC, TERF2IP, TERT, TGFA, TGFB1, TGFB2, TGFB3, TGFBI, TGFBR1, TGFBR2, TGFBR3, TGM2, THY1, TIMP1, TIMP2, TIMP3, TLR2, TLR3,
TLR4, TLR9, TM4SF5, TNC, TNF, TNFAIP6, TNFRSF11A, TNFRSF1A, TNFRSF1B, TNFSF10, TNFSF11, TNFSF13, TNFSF13B, TP53, TP63, TP73, TRIM37, TRPS1, TSHR, TSKU, TSPO, TWIST1, TWIST2, TXNIP, UBC,
UCN, USP6, VCAM1, VCAN, VDR, VEGFA, VIM, VTCN1, VTN, VWF, WNT1, WNT2, WNT3, WNT3A, WNT4, WNT5A, WNT5B, WNT7B, WT1, WTIP, WWTR1, XYLT1, YAP1, ZBTB33, ZEB1,
ZEB2, ZFP42, ZFYVE9, ZHX3, ZIC1, ZMPSTE24, ZNF423, ZNF746
